Organism: Homo sapiens
Source: Enrichr library PheWeb 2019
Set type: genes mapped to variants associated with a trait
Resource: http://pheweb.sph.umich.edu/

Genes (95):
RALGPS2, ZFR, CLIC1, ITGB2, HSPA1A, ATP6V1G2, SMARCA2, RNF19A, ATP6V1G2-DDX39B, ASS1, MEGT1, LINC01547, ENSG00000250264, DDAH2, CDRT4, NHSL3, C2, MUC21, VARS1, AGER, HLA-C, ABI2, HLA-DRA, CSNK2B-LY6G5B-1181, CSNK2B, ATF7IP2,
DDX39B, MSH5, LY6G5B, CFB, SYNC, MUC22, PRRC2A, WHR1, BTNL2, PRRT1, RNF5, ATF6B, AIF1, LY6G6C, MCCD1, NOTCH4, TNF, TAP2, PPT2, GPANK1, C6orf15, ZNF697, TVP23C-CDRT4, XXBAC-BPG32J3.20, HSPA1B,
TRHDE, GPSM3, APOM, AGPAT1, PBX2, JAM2, POU5F1, HLA-B, MICA, MTMR12, HLA-DRB5, MPIG6B, HLA-DQA2, VWA7, SNHG32, NCR3, MSH5-SAPCD1, BAG6, TUSC3, RPS6KA3, LY6G5C, TSBP1, KCNMA1, RAPH1, MICB,
HLA-DQB1, HLA-DQA1, TNXB, SLX9, ENSG00000244255, NEU1, CYP21A2, SLC22A16, CA10, LY6G6F, FKBPL, ABHD16A, PPT2-EGFL8, SLC44A4, HSPA1L, LSM2, HLA-DRB1, TVP23C, WHRN

Set: Type 1 diabetes
